GO term: nucleobase-containing compound kinase activity
Species: Schizosaccharomyces pombe
Database: Gene Ontology annotations
Description: Catalysis of the transfer of a phosphate group, usually from ATP or GTP, to a nucleobase, nucleoside, nucleotide or polynucleotide substrate.
Identifier: GO:0019205
Parent terms: is a kinase activity
Child terms with annotated genes: nucleoside diphosphate kinase activity (1); nucleoside kinase activity (3); deoxynucleoside phosphate kinase activity, ATP as phosphate donor (1); nucleoside monophosphate kinase activity (4); polynucleotide 5'-hydroxyl-kinase activity (5)
Aspect: molecular function
Evidence codes: IEA electronic annotation

Genes annotated directly (2):
- adk1 (adenylate kinase Adk1): enables, IEA
- ura6 (uridylate kinase): enables, IEA

Further genes annotated to more specific terms (12):
pnk1, ado1, SPOM_SPAC11H11.03C, trl1, ndk1, fap7, urk1, SPOM_SPAC22H10.05C, yfh7, guk1, grc3, tmp1
